Set: Bone neoplasms
Species: Homo sapiens
Database: Enrichr library DisGeNET
Set type: genes associated with a disease
Resource: https://www.disgenet.org

Genes (72):
KRAS, KCNIP4, SYT1, ATN1, GNAS, CTLA4, CDH13, NANS, NOTCH1, MMP9, MMP2, LGALS3, TNFRSF11B, TNFSF10, CAV1, HLA-DOA, TRIM27, YY1, PDXP, TBX1, ICAM1, FHL2, MET, FLI1, FPR2,
PDGFD, NCOA3, CD99, EXT1, ACKR3, FGF23, EBF3, RUNX1, NME1, MDM2, EWSR1, EGFR, GORASP1, PLAU, AKT1, POU5F1, WNK1, HRAS, IL11RA, PLOD2, TGFBR2, HIF1A, IL6, ERBB2, CXCR4,
SPARC, CTSB, CTSK, CSK, PTHLH, BTG4, BAP1, MIR199A2, TSPAN31, QPCT, TNFSF11, PTGS2, MIR199A1, IDH2, VIM, MMP12, FGFR1, TNFRSF11A, RUNX2, SDC2, RELA, FGF9
